# Pruritus

Organism: Homo sapiens
Source: DisGeNET, all sources
Class: Finding

Score 0.3 or more (8):
- SCN9A (sodium voltage-gated channel alpha subunit 9)
- ABCB11 (ATP binding cassette subfamily B member 11)
- F2RL1 (F2R like trypsin receptor 1)
- HRH1 (histamine receptor H1)
- OPRM1 (opioid receptor mu 1)
- TAC1 (tachykinin precursor 1)
- TPSAB1 (tryptase alpha/beta 1)
- HRH4 (histamine receptor H4)

Score 0.1 to 0.3 (99):
- ADA (adenosine deaminase)
- ALOX12B (arachidonate 12-lipoxygenase, 12R type)
- AQP5 (aquaporin 5)
- ABCC6 (ATP binding cassette subfamily C member 6)
- ATP2A2 (ATPase sarcoplasmic/endoplasmic reticulum Ca2+ transporting 2)
- ATP7B (ATPase copper transporting beta)
- BAAT (bile acid-CoA:amino acid N-acyltransferase)
- CD28 (CD28 molecule)
- CDSN (corneodesmosin)
- COL7A1 (collagen type VII alpha 1 chain)
- CTLA4 (cytotoxic T-lymphocyte associated protein 4)
- DNASE1L3 (deoxyribonuclease 1L3)
- EPHX1 (epoxide hydrolase 1)
- EPOR (erythropoietin receptor)
- FDPS (farnesyl diphosphate synthase)
- FECH (ferrochelatase)
- FH (fumarate hydratase)
- FLI1 (Fli-1 proto-oncogene, ETS transcription factor)
- GPC1 (glypican 1)
- GPR35 (G protein-coupled receptor 35)
- GSN (gelsolin)
- HLA-DRA (major histocompatibility complex, class II, DR alpha)
- IL2RG (interleukin 2 receptor subunit gamma)
- IL7R (interleukin 7 receptor)
- IL12A (interleukin 12A)
- IL12RB1 (interleukin 12 receptor subunit beta 1)
- IRF5 (interferon regulatory factor 5)
- JAK2 (Janus kinase 2)
- KIT (KIT proto-oncogene, receptor tyrosine kinase)
- LBR (lamin B receptor)
- LIG4 (DNA ligase 4)
- LIPA (lipase A, lysosomal acid type)
- MC1R (melanocortin 1 receptor)
- MMP1 (matrix metallopeptidase 1)
- MPL (MPL proto-oncogene, thrombopoietin receptor)
- MST1 (macrophage stimulating 1)
- MVD (mevalonate diphosphate decarboxylase)
- MVK (mevalonate kinase)
- MYO5B (myosin VB)
- NRAS (NRAS proto-oncogene, GTPase)
- PDGFRA (platelet derived growth factor receptor alpha)
- ENPP1 (ectonucleotide pyrophosphatase/phosphodiesterase 1)
- PEPD (peptidase D)
- ATP8B1 (ATPase phospholipid transporting 8B1)
- ABCB4 (ATP binding cassette subfamily B member 4)
- PKP1 (plakophilin 1)
- POU2AF1 (POU class 2 homeobox associating factor 1)
- PTPN3 (protein tyrosine phosphatase non-receptor type 3)
- RAG1 (recombination activating 1)
- RAG2 (recombination activating 2)
- RMRP (RNA component of mitochondrial RNA processing endoribonuclease)
- ATXN2 (ataxin 2)
- SCN10A (sodium voltage-gated channel alpha subunit 10)
- SPIB (Spi-B transcription factor)
- STAT3 (signal transducer and activator of transcription 3)
- STX3 (syntaxin 3)
- SULT2B1 (sulfotransferase family 2B member 1)
- TCF4 (transcription factor 4)
- TGM1 (transglutaminase 1)
- THPO (thrombopoietin)
- TNFRSF1B (TNF receptor superfamily member 1B)
- OSMR (oncostatin M receptor)
- TJP2 (tight junction protein 2)
- CYP7B1 (cytochrome P450 family 7 subfamily B member 1)
- TNFSF15 (TNF superfamily member 15)
- SH2B3 (SH2B adaptor protein 3)
- GPNMB (glycoprotein nmb)
- PMVK (phosphomevalonate kinase)
- TRAF3IP2 (TRAF3 interacting protein 2)
- SCN11A (sodium voltage-gated channel alpha subunit 11)
- TNPO3 (transportin 3)
- IL17RA (interleukin 17 receptor A)
- ABCA12 (ATP binding cassette subfamily A member 12)
- DCDC2 (doublecortin domain containing 2)
- TET2 (tet methylcytosine dioxygenase 2)
- CHD7 (chromodomain helicase DNA binding protein 7)
- CCDC47 (coiled-coil domain containing 47)
- NLRC4 (NLR family CARD domain containing 4)
- ALOXE3 (arachidonate epidermal lipoxygenase 3)
- SLC17A9 (solute carrier family 17 member 9)
- DCLRE1C (DNA cross-link repair 1C)
- CLEC7A (C-type lectin domain containing 7A)
- CARD14 (caspase recruitment domain family member 14)
- MMEL1 (membrane metalloendopeptidase like 1)
- HSD3B7 (hydroxy-delta-5-steroid dehydrogenase, 3 beta- and steroid delta-isomerase 7)
- IL17RC (interleukin 17 receptor C)
- ZNF341 (zinc finger protein 341)
- IL17F (interleukin 17F)
- NLRP3 (NLR family pyrin domain containing 3)
- SDR9C7 (short chain dehydrogenase/reductase family 9C member 7)
- CYP4F22 (cytochrome P450 family 4 subfamily F member 22)
- IL31RA (interleukin 31 receptor A)
- DSG4 (desmoglein 4)
- TRPV3 (transient receptor potential cation channel subfamily V member 3)
- CERS3 (ceramide synthase 3)
- PNPLA1 (patatin like domain 1, omega-hydroxyceramide transacylase)
- NIPAL4 (NIPA like domain containing 4)
- FLG2 (filaggrin 2)
- LIPN (lipase family member N)

UMLS: C0033774
